Relations of Homo sapiens RPL13A in curated interaction databases, through Pathway Commons

RPL13A interacts with AAR2 (BioGRID) [PMID 28515276]; AATF (BioGRID) [PMID 31363146, 33961781]; ABT1 (BioGRID) [PMID 33961781]; ACE2 (BioGRID) [PMID 36057605]; ADARB1 (BioGRID) [PMID 33961781]; ADGRF5 (IntAct/BioGRID) [PMID 30021884]; AGO1 (IntAct) [PMID 17932509]; AGO2 (IntAct) [PMID 17932509]; AGR2 (BioGRID) [PMID 30575818]; ALDH2 (BioGRID) [PMID 21988832]; ALG12 (BioGRID) [PMID 21988832]; ANLN (BioGRID) [PMID 31586073]; API5 (BioGRID) [PMID 27684187]; ARIH2 (BioGRID) [PMID 31253590]; ATG13 (BioGRID) [PMID 35271311]; ATG4B (BioGRID) [PMID 35271311]; ATXN2 (IntAct) [PMID 26184334]; AURKAIP1 (BioGRID) [PMID 33961781]; AURKB (BioGRID) [PMID 31586073]; BAG1 (BioGRID) [PMID 34428256]; BAP1 (BioGRID) [PMID 35446349]; BBX (BioGRID) [PMID 33961781]; BCAR1 (IntAct) [PMID 28007913]; BIRC3 (BioGRID) [PMID 30948266]; BMI1 (IntAct/BioGRID) [PMID 34316702].
RPL13A interacts with BMS1 (BioGRID) [PMID 33961781]; BOP1 (BioGRID) [PMID 33961781]; BRD4 (BioGRID) [PMID 30554943, 31239290]; BRIX1 (BioGRID) [PMID 33961781]; BTF3 (BioGRID) [PMID 33644029]; BTRC (BioGRID) [PMID 36199071]; BUD13 (BioGRID) [PMID 33961781]; C7orf50 (BioGRID) [PMID 33961781]; CALM1 (BioGRID) [PMID 15840729]; CALM2 (BioGRID) [PMID 15840729]; CALM3 (BioGRID) [PMID 15840729]; CAND1 (IntAct/BioGRID) [PMID 21145461]; CAPRIN1 (BioGRID) [PMID 35271311]; CAPZB (BioGRID) [PMID 35271311]; CCDC106 (BioGRID) [PMID 33961781]; CCDC137 (BioGRID) [PMID 33961781]; CCDC140 (BioGRID) [PMID 33961781]; CCDC8 (BioGRID) [PMID 24711643]; CCNF (BioGRID) [PMID 36114006]; CD274 (BioGRID) [PMID 32941674]; CD81 (IntAct) [PMID 32900848]; CDK12 (BioGRID) [PMID 33961781]; CDK13 (BioGRID) [PMID 33961781]; CDK7 (BioGRID) [PMID 36042349]; CEBPZ (BioGRID) [PMID 33961781].
RPL13A interacts with CENPC (BioGRID) [PMID 33961781]; CEP135 (IntAct) [PMID 35709258]; CEP250 (BioGRID) [PMID 23443559]; CEP63 (IntAct) [PMID 35709258]; CFTR (IntAct) [PMID 36012204]; CHD3 (BioGRID) [PMID 33961781]; CHMP4C (BioGRID) [PMID 31586073]; CIT (BioGRID) [PMID 31586073]; CMTR1 (BioGRID) [PMID 30320910]; CNBP (IntAct/BioGRID) [PMID 28514442, 33961781]; CRP (BioGRID) [PMID 21988832]; CSNK2A1 (BioGRID) [PMID 35271311]; CTBP1 (IntAct) [PMID 31041561]; CTCF (IntAct/BioGRID) [PMID 30459231, 33961781, 34591612, 35271311]; CUL1 (IntAct/BioGRID) [PMID 21145461]; CUL3 (IntAct/BioGRID) [PMID 21145461, 35563538]; CUL5 (IntAct/BioGRID) [PMID 21145461]; CYLD (BioGRID) [PMID 27591049]; CYP2E1 (BioGRID) [PMID 21988832]; DCAF1 (BioGRID) [PMID 33961781]; DCAF4 (BioGRID) [PMID 37689310]; DDA1 (BioGRID) [PMID 33961781]; DDRGK1 (BioGRID) [PMID 32807901]; DDX10 (BioGRID) [PMID 33961781]; DDX18 (BioGRID) [PMID 33961781].
RPL13A interacts with DDX21 (BioGRID) [PMID 33961781, 35271311]; DDX24 (BioGRID) [PMID 33961781]; DDX27 (BioGRID) [PMID 33961781]; DDX31 (BioGRID) [PMID 33961781]; DDX5 (IntAct) [PMID 26184334]; DDX50 (BioGRID) [PMID 33961781]; DDX51 (BioGRID) [PMID 33961781]; DDX54 (BioGRID) [PMID 33961781]; DDX55 (BioGRID) [PMID 33961781]; DDX56 (BioGRID) [PMID 33961781]; DDX6 (IntAct/BioGRID) [PMID 26184334, 35271311]; DGCR8 (BioGRID) [PMID 33961781]; DHX30 (BioGRID) [PMID 33961781]; DHX8 (BioGRID) [PMID 33961781]; DICER1 (BioGRID) [PMID 33961781]; DKC1 (BioGRID) [PMID 33961781]; DNAJC1 (BioGRID) [PMID 33957083]; DNAJC15 (BioGRID) [PMID 33957083]; DNAJC16 (BioGRID) [PMID 33957083]; DNAJC2 (BioGRID) [PMID 33957083]; DNAJC25 (BioGRID) [PMID 33957083]; DNTTIP2 (BioGRID) [PMID 33961781]; DOT1L (BioGRID) [PMID 35850772]; DRG1 (BioGRID) [PMID 35271311]; EBNA1BP2 (BioGRID) [PMID 33961781].
RPL13A interacts with ECT2 (BioGRID) [PMID 31586073]; EDC3 (IntAct) [PMID 26184334]; EDC4 (IntAct) [PMID 26184334]; EED (BioGRID) [PMID 24457600]; EFTUD2 (BioGRID) [PMID 28515276]; EIF2S3 (BioGRID) [PMID 35271311]; EIF3E (IntAct/BioGRID) [PMID 26496610]; EIF4A3 (IntAct/BioGRID) [PMID 23084401]; EIF4ENIF1 (IntAct) [PMID 26184334]; EIF5 (BioGRID) [PMID 35271311]; EIF6 (BioGRID) [PMID 26344197]; EMC4 (BioGRID) [PMID 35271311]; EMC9 (BioGRID) [PMID 35271311]; EME1 (BioGRID) [PMID 33961781]; ENY2 (BioGRID) [PMID 35271311]; EPB41L5 (BioGRID) [PMID 33961781]; EPHA1 (IntAct/BioGRID) [PMID 35384245]; EPRS1 (IntAct) [PMID 29028794]; ESR1 (IntAct/BioGRID) [PMID 21182205]; ETS1 (IntAct/BioGRID) [PMID 20195357]; EZH2 (BioGRID) [PMID 36517590]; FAM111A (BioGRID) [PMID 33961781]; FAM90A1 (IntAct) [PMID 35016035]; FANCD2 (BioGRID) [PMID 31180492]; FAU (IntAct) [PMID 25901680, 29143818].
RPL13A interacts with FBH1 (IntAct/HPRD) [PMID 16169070]; FBL (IntAct/BioGRID) [PMID 26344197, 29568061]; FBXW7 (BioGRID) [PMID 33658012]; FN1 (IntAct/BioGRID) [PMID 19738201]; FNTA (BioGRID) [PMID 21988832]; FOXA1 (BioGRID) [PMID 27926873, 30572598]; FTSJ3 (BioGRID) [PMID 33961781]; FUS (IntAct) [PMID 27460707]; FZR1 (BioGRID) [PMID 33306668]; G3BP2 (BioGRID) [PMID 35271311]; GABARAPL1 (IntAct) [PMID 20562859]; GABARAPL2 (IntAct) [PMID 20562859]; GADD45GIP1 (BioGRID) [PMID 33961781]; GLYR1 (BioGRID) [PMID 33961781]; GNL2 (BioGRID) [PMID 33961781]; GOLM1 (IntAct/BioGRID/HPRD) [PMID 16169070]; GRB7 (IntAct/BioGRID) [PMID 31980649]; GRSF1 (BioGRID) [PMID 32877691]; GRWD1 (BioGRID) [PMID 29991511]; GSPT1 (BioGRID) [PMID 35271311]; GTPBP10 (BioGRID) [PMID 33961781]; GTPBP4 (BioGRID) [PMID 33961781]; GZF1 (BioGRID) [PMID 33961781]; H1-4 (BioGRID) [PMID 33961781]; H1-8 (BioGRID) [PMID 33961781].
RPL13A interacts with H2AC11 (BioGRID) [PMID 33961781]; H2AC13 (BioGRID) [PMID 33961781]; H2AC15 (BioGRID) [PMID 33961781]; H2AC16 (BioGRID) [PMID 33961781]; H2AC17 (BioGRID) [PMID 33961781]; H2AC21 (BioGRID) [PMID 33961781]; H3C1 (IntAct/BioGRID) [PMID 29568061]; H3C10 (IntAct/BioGRID) [PMID 29568061]; H3C11 (IntAct/BioGRID) [PMID 29568061]; H3C12 (IntAct/BioGRID) [PMID 29568061]; H3C2 (IntAct/BioGRID) [PMID 29568061]; H3C3 (IntAct/BioGRID) [PMID 29568061]; H3C4 (IntAct/BioGRID) [PMID 29568061]; H3C6 (IntAct/BioGRID) [PMID 29568061]; H3C7 (IntAct/BioGRID) [PMID 29568061]; H3C8 (IntAct/BioGRID) [PMID 29568061]; H4C1 (BioGRID) [PMID 30804502]; H4C11 (BioGRID) [PMID 30804502]; H4C12 (BioGRID) [PMID 30804502]; H4C13 (BioGRID) [PMID 30804502]; H4C14 (BioGRID) [PMID 30804502]; H4C15 (BioGRID) [PMID 30804502]; H4C16 (BioGRID) [PMID 30804502]; H4C2 (BioGRID) [PMID 30804502]; H4C3 (BioGRID) [PMID 30804502].
RPL13A interacts with H4C4 (BioGRID) [PMID 30804502]; H4C5 (BioGRID) [PMID 30804502]; H4C6 (BioGRID) [PMID 30804502]; H4C8 (BioGRID) [PMID 30804502]; H4C9 (BioGRID) [PMID 30804502]; HDAC6 (BioGRID) [PMID 35676659]; HERC5 (BioGRID) [PMID 33961781, 35671810]; HMGB1 (IntAct/BioGRID) [PMID 29721183]; HNRNPH2 (IntAct) [PMID 26184334]; HNRNPU (IntAct/BioGRID) [PMID 26496610]; HP1BP3 (BioGRID) [PMID 33961781]; HSPA1A (BioGRID) [PMID 32687490]; HSPA1B (BioGRID) [PMID 32687490]; HSPA7 (BioGRID) [PMID 32687490]; HSPA8 (BioGRID) [PMID 26344197]; HUWE1 (BioGRID) [PMID 25147182]; ICAM1 (BioGRID) [PMID 23463506]; IGSF8 (BioGRID) [PMID 23463506]; ILF3 (BioGRID) [PMID 33961781, 35271311]; IMP4 (BioGRID) [PMID 33961781]; ISG15 (BioGRID) [PMID 33024031]; ITFG1 (BioGRID) [PMID 25437307]; ITGA4 (BioGRID) [PMID 22623428]; JUN (IntAct) [PMID 25609649]; KBTBD4 (BioGRID) [PMID 33417871].
RPL13A interacts with KBTBD6 (BioGRID) [PMID 33961781]; KIF14 (BioGRID) [PMID 31586073]; KIF20A (BioGRID) [PMID 31586073]; KIF23 (BioGRID) [PMID 31586073]; KLF12 (IntAct/BioGRID) [PMID 35140242]; KLF16 (IntAct/BioGRID) [PMID 35140242]; KMT2A (BioGRID) [PMID 33961781]; KNOP1 (BioGRID) [PMID 33961781]; KRI1 (BioGRID) [PMID 33961781]; KRR1 (BioGRID) [PMID 33961781]; L1TD1 (IntAct) [PMID 25702638]; LARP7 (BioGRID) [PMID 29845934]; LENG8 (BioGRID) [PMID 33961781]; LGALS9 (BioGRID) [PMID 31995728]; LHX2 (IntAct/BioGRID) [PMID 35140242]; LRRK2 (IntAct) [PMID 31046837]; LSM12 (IntAct) [PMID 26184334]; LSM14A (IntAct) [PMID 26184334]; LSM2 (IntAct) [PMID 26184334]; LYAR (BioGRID) [PMID 33961781]; MACROH2A1 (BioGRID) [PMID 33961781]; MAD2L2 (BioGRID) [PMID 30154076]; MAGOH (IntAct/BioGRID) [PMID 23084401]; MAK16 (BioGRID) [PMID 33961781]; MALSU1 (BioGRID) [PMID 33961781].
RPL13A interacts with MAP1B (IntAct/BioGRID) [PMID 26184334, 35777956]; MAP3K14 (IntAct/BioGRID) [PMID 31980649]; MAPT (IntAct) [PMID 26269332, 35063084]; MATR3 (BioGRID) [PMID 29511296]; MCM2 (BioGRID) [PMID 25963833]; MCRIP1 (IntAct) [PMID 26184334]; MCRIP2 (IntAct) [PMID 26184334]; MCU (BioGRID) [PMID 32877691]; MEN1 (BioGRID) [PMID 35850772]; MEPCE (BioGRID) [PMID 29845934]; METAP2 (BioGRID) [PMID 35271311]; MEX3C (IntAct) [PMID 22863774]; MICALL2 (BioGRID) [PMID 36307841]; MINDY4 (BioGRID) [PMID 29795372]; MKI67 (IntAct/BioGRID) [PMID 26949251]; MPHOSPH10 (BioGRID) [PMID 33961781]; MRPL1 (BioGRID) [PMID 33961781]; MRPL11 (BioGRID) [PMID 33961781]; MRPL13 (BioGRID) [PMID 33961781]; MRPL15 (BioGRID) [PMID 33961781]; MRPL16 (BioGRID) [PMID 33961781]; MRPL17 (BioGRID) [PMID 33961781]; MRPL18 (BioGRID) [PMID 33961781]; MRPL19 (BioGRID) [PMID 33961781]; MRPL2 (BioGRID) [PMID 33961781].
RPL13A interacts with MRPL20 (BioGRID) [PMID 33961781]; MRPL21 (BioGRID) [PMID 33961781]; MRPL24 (BioGRID) [PMID 33961781]; MRPL27 (BioGRID) [PMID 33961781]; MRPL28 (BioGRID) [PMID 33961781]; MRPL3 (BioGRID) [PMID 33961781]; MRPL30 (BioGRID) [PMID 33961781]; MRPL32 (BioGRID) [PMID 33961781]; MRPL37 (BioGRID) [PMID 33961781]; MRPL40 (BioGRID) [PMID 33961781]; MRPL44 (BioGRID) [PMID 33961781]; MRPL45 (BioGRID) [PMID 33961781]; MRPL47 (BioGRID) [PMID 33961781]; MRPL48 (BioGRID) [PMID 33961781]; MRPL51 (BioGRID) [PMID 33961781]; MRPL52 (BioGRID) [PMID 33961781]; MRPL55 (BioGRID) [PMID 33961781]; MRPL57 (BioGRID) [PMID 33961781]; MRPL9 (BioGRID) [PMID 33961781]; MRPS14 (BioGRID) [PMID 33961781]; MRPS18A (BioGRID) [PMID 33961781]; MRPS18C (BioGRID) [PMID 33961781]; MRPS25 (BioGRID) [PMID 33961781]; MRPS26 (BioGRID) [PMID 33961781]; MRPS30 (BioGRID) [PMID 33961781].
RPL13A interacts with MRPS5 (BioGRID) [PMID 33961781]; MT-ND1 (BioGRID) [PMID 21988832]; MYBBP1A (BioGRID) [PMID 33961781]; MYC (BioGRID) [PMID 29467282, 35013218, 36424410]; MYCN (BioGRID) [PMID 35013218]; NAA40 (BioGRID) [PMID 33916271]; NAT10 (BioGRID) [PMID 33961781]; NCAPD3 (IntAct) [PMID 29028794]; NCAPH (BioGRID) [PMID 35271311]; NCL (BioGRID) [PMID 27049334, 33961781]; NDN (BioGRID) [PMID 32529326]; NF2 (BioGRID) [PMID 26549023]; NFX1 (BioGRID) [PMID 17267499, 31059266]; NGB (BioGRID) [PMID 31405213]; NGDN (BioGRID) [PMID 33961781]; NIFK (BioGRID) [PMID 26186194]; NKRF (BioGRID) [PMID 33961781]; NKTR (BioGRID) [PMID 33961781]; NLE1 (BioGRID) [PMID 33961781, 37689310]; NOC2L (BioGRID) [PMID 33961781]; NOC3L (BioGRID) [PMID 33961781]; NOD2 (BioGRID) [PMID 27812135]; NOL10 (BioGRID) [PMID 33961781]; NOL12 (BioGRID) [PMID 33961781]; NOL8 (BioGRID) [PMID 33961781].
RPL13A interacts with NOP53 (BioGRID) [PMID 33961781]; NOP56 (IntAct/BioGRID) [PMID 12777385, 26496610]; NPM1 (IntAct/BioGRID) [PMID 26496610, 33961781]; NPM3 (BioGRID) [PMID 33961781, 35271311]; NR2C2 (BioGRID) [PMID 30463901]; NSA2 (BioGRID) [PMID 33961781]; NTRK1 (BioGRID) [PMID 25921289]; NUDCD2 (BioGRID) [PMID 32665550]; NUFIP2 (IntAct) [PMID 26184334]; NVL (BioGRID) [PMID 33961781]; PA2G4 (IntAct) [PMID 33479117]; PABPC1 (IntAct/BioGRID) [PMID 26184334, 26344197]; PABPC3 (IntAct) [PMID 26184334]; PABPC4 (BioGRID) [PMID 26344197]; PAFAH1B1 (BioGRID) [PMID 37689310]; PAGE4 (BioGRID) [PMID 32698014]; PAK1IP1 (BioGRID) [PMID 33961781]; PAK4 (IntAct) [PMID 29100370]; PAN2 (BioGRID) [PMID 23398456]; PATZ1 (BioGRID) [PMID 33961781]; PCBP1 (BioGRID) [PMID 27684187]; PDCD11 (BioGRID) [PMID 33961781]; PDHA1 (IntAct/BioGRID) [PMID 29128334]; PDZD8 (BioGRID) [PMID 35271311]; PHB1 (BioGRID) [PMID 27025967].
RPL13A interacts with PIH1D1 (BioGRID) [PMID 28515276]; POC5 (IntAct) [PMID 35709258]; POLR1C (BioGRID) [PMID 26344197]; POP1 (BioGRID) [PMID 33961781]; PPAN (BioGRID) [PMID 33961781]; PPP1CC (IntAct/BioGRID) [PMID 28330616, 30344098]; PRC1 (BioGRID) [PMID 31586073]; PRDM15 (BioGRID) [PMID 33961781]; PRKN (BioGRID) [PMID 32929329, 35256949]; PRKRA (BioGRID) [PMID 33961781]; PRMT1 (BioGRID) [PMID 34728620]; PRP4K (BioGRID) [PMID 33961781]; PRPF40A (BioGRID) [PMID 33961781]; PRPF8 (BioGRID) [PMID 28515276]; PRR11 (BioGRID) [PMID 26186194]; PSPC1 (BioGRID) [PMID 35271311]; PTEN (BioGRID) [PMID 26561776]; PTPN6 (IntAct/BioGRID) [PMID 31980649]; PUM3 (IntAct/BioGRID) [PMID 28514442, 33961781]; PURA (BioGRID) [PMID 33961781]; PWP2 (BioGRID) [PMID 33961781]; RAB5A (IntAct/BioGRID) [PMID 31980649]; RACK1 (IntAct/BioGRID) [PMID 25901680, 29143818, 35271311]; RANBP9 (BioGRID) [PMID 35833506]; RARA (BioGRID) [PMID 26496610, 33961781].
RPL13A interacts with RB1CC1 (BioGRID) [PMID 34226595]; RBAK (BioGRID) [PMID 33961781]; RBBP5 (BioGRID) [PMID 37689310]; RBBP7 (BioGRID) [PMID 37689310]; RBM19 (BioGRID) [PMID 33961781]; RBM28 (BioGRID) [PMID 33961781]; RBM34 (IntAct/BioGRID) [PMID 28514442, 33961781]; RBM39 (BioGRID) [PMID 28302793, 35271311]; RBM42 (BioGRID) [PMID 35271311]; RBM8A (BioGRID) [PMID 35271311]; RBMX2 (BioGRID) [PMID 33961781]; RBX1 (BioGRID) [PMID 30349055]; RC3H1 (BioGRID) [PMID 30209976]; RC3H2 (BioGRID) [PMID 30209976]; RCHY1 (BioGRID) [PMID 34091597]; RECQL4 (BioGRID) [PMID 29229926]; REPIN1 (BioGRID) [PMID 24981860]; REST (BioGRID) [PMID 27976729]; REXO4 (BioGRID) [PMID 33961781]; RHOA (BioGRID) [PMID 31871319]; RHOB (BioGRID) [PMID 31871319]; RHOF (BioGRID) [PMID 31871319]; RHOJ (BioGRID) [PMID 31871319]; RIGI (BioGRID) [PMID 32513696]; RIN3 (IntAct/BioGRID) [PMID 32552912].
RPL13A interacts with RIOK1 (BioGRID) [PMID 21081503]; RIOX2 (BioGRID) [PMID 33961781]; RNF113A (BioGRID) [PMID 35819319]; RNF2 (BioGRID) [PMID 24457600]; RPA1 (BioGRID) [PMID 24332808]; RPA2 (BioGRID) [PMID 24332808]; RPA3 (BioGRID) [PMID 24332808]; RPF1 (BioGRID) [PMID 33961781]; RPF2 (BioGRID) [PMID 33961781]; RPL10 (IntAct/BioGRID) [PMID 26344197, 26496610, 33961781]; RPL10A (IntAct/BioGRID) [PMID 25901680, 26344197, 29143818, 33961781]; RPL10L (IntAct) [PMID 25901680, 29143818, 33479117]; RPL11 (IntAct/BioGRID) [PMID 25901680, 26344197, 29143818, 33479117, 33961781, 35271311]; RPL12 (BioGRID) [PMID 26344197]; RPL13 (IntAct/BioGRID) [PMID 25901680, 26344197, 29143818, 33479117, 33961781]; RPL14 (IntAct/BioGRID) [PMID 25901680, 26184334, 26186194, 26344197, 29143818, 33479117 and 1 more]; RPL15 (IntAct/BioGRID) [PMID 25901680, 26344197, 29143818, 33479117, 33961781]; RPL17 (IntAct/BioGRID) [PMID 25901680, 26344197, 29143818, 33479117, 33961781]; RPL18 (IntAct/BioGRID) [PMID 25901680, 26344197, 29143818, 33479117, 33961781]; RPL18A (IntAct/BioGRID) [PMID 25901680, 26344197, 27184079, 29143818, 33479117, 33961781]; RPL19 (IntAct/BioGRID) [PMID 25901680, 26344197, 29143818, 33479117, 33961781, 35271311]; RPL21 (IntAct/BioGRID) [PMID 25901680, 26344197, 29143818, 33479117]; RPL22 (IntAct/BioGRID) [PMID 25901680, 26344197, 29143818, 33479117]; RPL23 (IntAct/BioGRID) [PMID 25901680, 26344197, 29143818]; RPL23A (IntAct/BioGRID) [PMID 25901680, 26344197, 29143818, 33479117].
RPL13A interacts with RPL24 (IntAct/BioGRID) [PMID 25901680, 26184334, 26344197, 29143818, 33479117]; RPL26 (IntAct/BioGRID) [PMID 25901680, 29143818, 33479117, 33961781]; RPL26L1 (BioGRID) [PMID 33961781]; RPL27 (IntAct/BioGRID) [PMID 25901680, 26344197, 29143818, 33479117]; RPL27A (IntAct/BioGRID) [PMID 25901680, 26344197, 29143818, 33479117]; RPL28 (IntAct) [PMID 25901680, 29143818, 33479117]; RPL29 (IntAct) [PMID 25901680, 29143818, 33479117]; RPL3 (IntAct/BioGRID) [PMID 25901680, 26344197, 29143818, 33479117, 33961781]; RPL30 (IntAct/BioGRID) [PMID 21988832, 25901680, 26344197, 29143818, 33479117, 33961781]; RPL31 (IntAct/BioGRID) [PMID 25901680, 26344197, 29143818]; RPL32 (IntAct/BioGRID) [PMID 25901680, 26344197, 29143818, 33479117, 33961781]; RPL34 (IntAct/BioGRID) [PMID 25901680, 26344197, 29143818, 33479117]; RPL35 (IntAct/BioGRID) [PMID 24981860, 25901680, 26344197, 29143818, 33479117, 33961781]; RPL35A (IntAct/BioGRID) [PMID 25901680, 26344197, 29143818, 30021884, 33479117]; RPL36 (IntAct/BioGRID) [PMID 25901680, 26344197, 29143818, 33479117, 33961781]; RPL36A (IntAct) [PMID 25901680, 29143818, 33479117]; RPL36AL (BioGRID) [PMID 33961781]; RPL37 (IntAct) [PMID 25901680, 29143818, 33479117]; RPL37A (IntAct/BioGRID) [PMID 25901680, 26344197, 29143818, 33479117, 33961781]; RPL38 (IntAct/BioGRID) [PMID 25901680, 26344197, 29143818, 33479117]; RPL39 (IntAct) [PMID 25901680, 29143818, 33479117]; RPL4 (IntAct/BioGRID) [PMID 25901680, 26344197, 29143818, 33479117, 33961781, 35271311]; RPL41 (IntAct) [PMID 25901680, 29143818]; RPL5 (IntAct/BioGRID) [PMID 25901680, 26344197, 29143818, 33479117, 33961781, 35271311]; RPL6 (IntAct/BioGRID) [PMID 25901680, 26344197, 29143818, 33479117].
RPL13A interacts with RPL7 (IntAct/BioGRID) [PMID 25901680, 26184334, 26344197, 29143818, 33479117]; RPL7A (IntAct/BioGRID) [PMID 25901680, 26344197, 29143818, 33479117, 33961781]; RPL7L1 (BioGRID) [PMID 24981860, 33961781]; RPL8 (IntAct/BioGRID) [PMID 25901680, 26186194, 26344197, 29143818, 33479117, 33961781]; RPL9 (IntAct/BioGRID) [PMID 25901680, 26344197, 29143818, 33479117, 33961781]; RPL9P7 (IntAct/BioGRID) [PMID 25901680, 26344197, 29143818, 33479117, 33961781]; RPL9P8 (IntAct/BioGRID) [PMID 25901680, 26344197, 29143818, 33479117, 33961781]; RPLP0 (BioGRID) [PMID 26344197, 33961781]; RPLP1 (BioGRID) [PMID 33961781]; RPLP2 (BioGRID) [PMID 26344197, 33961781]; RPP40 (BioGRID) [PMID 33961781]; RPS10 (IntAct/BioGRID) [PMID 25901680, 26344197, 29143818]; RPS11 (IntAct/BioGRID) [PMID 25901680, 26344197, 29143818]; RPS12 (IntAct/BioGRID) [PMID 26344197, 29143818]; RPS13 (IntAct/BioGRID) [PMID 25901680, 26184334, 26344197, 29143818]; RPS14 (IntAct/BioGRID) [PMID 25901680, 26344197, 29143818]; RPS15 (IntAct/BioGRID) [PMID 25901680, 29143818, 33961781]; RPS15A (IntAct/BioGRID) [PMID 25901680, 26344197, 29143818]; RPS16 (IntAct/BioGRID) [PMID 25901680, 26344197, 29143818, 35271311]; RPS17 (IntAct) [PMID 25901680, 29143818]; RPS18 (IntAct/BioGRID) [PMID 25901680, 26344197, 29143818]; RPS19 (IntAct/BioGRID) [PMID 25901680, 26344197, 29143818]; RPS2 (IntAct/BioGRID) [PMID 25901680, 26344197, 29143818]; RPS20 (IntAct/BioGRID) [PMID 25901680, 26344197, 29143818]; RPS21 (IntAct) [PMID 25901680, 29143818].
RPL13A interacts with RPS23 (IntAct/BioGRID) [PMID 25901680, 26344197, 29143818]; RPS24 (IntAct) [PMID 25901680, 29143818]; RPS25 (IntAct/BioGRID) [PMID 25901680, 26344197, 29143818]; RPS26 (IntAct/BioGRID) [PMID 25901680, 26344197, 29143818]; RPS27 (IntAct/BioGRID) [PMID 25901680, 26344197, 29143818]; RPS27A (IntAct/BioGRID) [PMID 25901680, 29143818, 33961781]; RPS28 (IntAct) [PMID 25901680, 29143818]; RPS29 (IntAct) [PMID 25901680, 29143818]; RPS3 (IntAct/BioGRID) [PMID 25901680, 26184334, 26344197, 29143818]; RPS3A (IntAct/BioGRID) [PMID 25901680, 26344197, 29143818, 33961781]; RPS4X (IntAct/BioGRID) [PMID 25901680, 26184334, 26344197, 29143818]; RPS5 (IntAct/BioGRID) [PMID 25901680, 26344197, 29143818]; RPS6 (IntAct/BioGRID) [PMID 25901680, 26344197, 29143818, 29568061, 33961781]; RPS7 (IntAct/BioGRID) [PMID 25901680, 26344197, 29143818]; RPS8 (IntAct/BioGRID) [PMID 25901680, 26184334, 26344197, 29143818]; RPS9 (IntAct/BioGRID) [PMID 25901680, 26344197, 29143818]; RPSA (IntAct/BioGRID) [PMID 25901680, 26344197, 29143818]; RRP1B (IntAct/BioGRID) [PMID 20926688, 33961781]; RRP8 (BioGRID) [PMID 33961781]; RRS1 (IntAct/BioGRID) [PMID 28514442, 33961781]; RSBN1 (BioGRID) [PMID 33961781]; RSBN1L (BioGRID) [PMID 33961781]; RSL1D1 (BioGRID) [PMID 33961781]; RSL24D1 (BioGRID) [PMID 33961781]; SART3 (IntAct/BioGRID) [PMID 28514442, 33961781].
RPL13A interacts with SDAD1 (BioGRID) [PMID 33961781]; SEC61A1 (BioGRID) [PMID 26344197]; SEC61B (BioGRID) [PMID 35271311]; SMURF1 (BioGRID) [PMID 34662580]; SNAI1 (BioGRID) [PMID 29331416]; SNRNP40 (BioGRID) [PMID 37689310]; SNRNP70 (BioGRID) [PMID 29802200]; SOX2 (IntAct/BioGRID) [PMID 34732716, 35140242]; SPATS2L (BioGRID) [PMID 33961781]; SPTY2D1 (BioGRID) [PMID 33961781]; SREK1 (BioGRID) [PMID 33961781]; SRP19 (BioGRID) [PMID 35271311]; SRP68 (BioGRID) [PMID 33961781, 35271311]; SRP72 (BioGRID) [PMID 35271311]; SRP9 (BioGRID) [PMID 35271311]; SRPK1 (BioGRID) [PMID 33961781]; SRPK2 (BioGRID) [PMID 33961781]; SRPK3 (BioGRID) [PMID 33961781]; SRRM1 (BioGRID) [PMID 33961781]; SRRM2 (IntAct) [PMID 26184334]; SRSF5 (BioGRID) [PMID 33961781]; SRSF6 (BioGRID) [PMID 33961781]; SSB (BioGRID) [PMID 35271311]; STAU1 (BioGRID) [PMID 30948266, 33961781]; STAU2 (BioGRID) [PMID 33961781].
RPL13A interacts with STOM (BioGRID) [PMID 21988832]; SURF6 (BioGRID) [PMID 33961781]; TAF1A (BioGRID) [PMID 33961781]; TAF1B (BioGRID) [PMID 33961781]; TAF1C (BioGRID) [PMID 33961781]; TAF1D (BioGRID) [PMID 33961781]; TAL1 (IntAct/BioGRID) [PMID 35140242]; TARBP2 (BioGRID) [PMID 33961781]; TARDBP (BioGRID) [PMID 20020773]; TAX1BP1 (BioGRID) [PMID 33545068]; TENT4B (BioGRID) [PMID 33961781]; TET3 (IntAct/BioGRID) [PMID 30021884]; THAP12 (BioGRID) [PMID 33961781]; THAP7 (BioGRID) [PMID 26186194]; TIPARP (BioGRID) [PMID 35439318]; TLE2 (BioGRID) [PMID 37689310]; TNF (BioGRID) [PMID 27545878]; TNIP2 (BioGRID) [PMID 27609421]; TOMM70 (IntAct/BioGRID) [PMID 30021884]; TP63 (IntAct/BioGRID) [PMID 20085233]; TRIM25 (IntAct/BioGRID) [PMID 23853584, 29117863]; TRIM31 (BioGRID) [PMID 34650049]; TRIM37 (BioGRID) [PMID 33194618]; TRIM41 (BioGRID) [PMID 33961781]; TRIM56 (BioGRID) [PMID 33961781].
RPL13A interacts with TRIM67 (BioGRID) [PMID 36215168]; TRMT1L (BioGRID) [PMID 33961781]; TTF1 (BioGRID) [PMID 33961781]; TUBG1 (BioGRID) [PMID 23443559]; TUT7 (BioGRID) [PMID 33961781]; UBA52 (IntAct) [PMID 25901680, 29143818, 33479117]; UBL4A (BioGRID) [PMID 23246001]; UFL1 (BioGRID) [PMID 32807901]; URB1 (BioGRID) [PMID 33961781]; URB2 (BioGRID) [PMID 33961781]; USP14 (BioGRID) [PMID 30425250]; USP15 (BioGRID) [PMID 32671073]; UTP23 (BioGRID) [PMID 33961781]; VCAM1 (IntAct/BioGRID) [PMID 19738201, 22623428]; VCP (BioGRID) [PMID 35562734]; VRK1 (BioGRID) [PMID 28927264]; VTN (BioGRID) [PMID 21988832]; WDR36 (BioGRID) [PMID 33961781]; WDR5 (BioGRID) [PMID 33022573]; WDR74 (BioGRID) [PMID 33961781]; WDR77 (BioGRID) [PMID 28977470]; WDR89 (BioGRID) [PMID 33961781]; WSB2 (BioGRID) [PMID 37689310]; WWP2 (BioGRID) [PMID 31048545]; XPC (IntAct) [PMID 34591642].
RPL13A interacts with XRN1 (BioGRID) [PMID 33961781]; YAP1 (BioGRID) [PMID 25796446]; YBX1 (BioGRID) [PMID 33961781]; YTHDC2 (BioGRID) [PMID 33961781]; ZBTB1 (BioGRID) [PMID 24657165]; ZBTB11 (BioGRID) [PMID 33961781]; ZC3H10 (BioGRID) [PMID 33961781]; ZC3H18 (IntAct/BioGRID) [PMID 29298432]; ZC3H3 (BioGRID) [PMID 26186194]; ZC3H4 (BioGRID) [PMID 33961781]; ZC3HAV1 (BioGRID) [PMID 33961781]; ZCCHC17 (BioGRID) [PMID 33961781]; ZCRB1 (BioGRID) [PMID 33961781]; ZFC3H1 (BioGRID) [PMID 33961781]; ZFP62 (BioGRID) [PMID 33961781]; ZNF107 (BioGRID) [PMID 33961781]; ZNF184 (BioGRID) [PMID 33961781]; ZNF22 (BioGRID) [PMID 33961781]; ZNF431 (BioGRID) [PMID 33961781]; ZNF48 (BioGRID) [PMID 33961781]; ZNF512 (BioGRID) [PMID 33961781]; ZNF574 (BioGRID) [PMID 33961781]; ZNF629 (BioGRID) [PMID 33961781]; ZNF668 (BioGRID) [PMID 33961781]; ZNF746 (BioGRID) [PMID 25315684].
RPL13A interacts with ZNF768 (BioGRID) [PMID 33961781]; ZNF770 (BioGRID) [PMID 33961781]; ZNF771 (BioGRID) [PMID 33961781]; ZNF777 (BioGRID) [PMID 33961781]; ZNF791 (BioGRID) [PMID 33961781]; ZNF92 (BioGRID) [PMID 33961781]; ZRANB1 (BioGRID) [PMID 35944360].
RPL13A is in a complex with ACTA2 (CORUM) [PMID 12777385]; ACTG2 (CORUM) [PMID 12777385]; BRIX1 (CORUM) [PMID 12777385]; DDX21 (CORUM) [PMID 12777385]; DHX9 (CORUM) [PMID 12777385]; EBNA1BP2 (CORUM) [PMID 12777385]; EEF1A1 (CORUM) [PMID 12777385]; EEF2 (CORUM) [PMID 12777385]; EPRS1 (IntAct/CORUM) [PMID 14681455, 15479637, 22386318, 29152905]; FAU (CORUM) [PMID 14681386]; FBL (CORUM) [PMID 12777385]; GAPDH (IntAct/CORUM) [PMID 14681455, 15479637, 22386318, 29152905]; GNL3 (CORUM) [PMID 12777385]; H1-10 (CORUM) [PMID 12777385]; H1-3 (CORUM) [PMID 12777385]; H2BC14 (CORUM) [PMID 12777385]; HNRNPA1 (CORUM) [PMID 12777385]; HNRNPM (CORUM) [PMID 12777385]; HNRNPU (CORUM) [PMID 12777385]; IGF2BP1 (CORUM) [PMID 12777385]; ILF2 (CORUM) [PMID 12777385]; ILF3 (CORUM) [PMID 12777385]; LUC7L2 (CORUM) [PMID 12777385]; LYAR (CORUM) [PMID 12777385]; MYBBP1A (CORUM) [PMID 12777385].
RPL13A is in a complex with NAP1L1 (CORUM) [PMID 12777385]; NCL (CORUM) [PMID 12777385]; NOLC1 (CORUM) [PMID 12777385]; NOP56 (CORUM) [PMID 12777385]; NOP58 (CORUM) [PMID 12777385]; NPM1 (CORUM) [PMID 12777385]; PWP1 (CORUM) [PMID 12777385]; RBM28 (CORUM) [PMID 12777385]; RNA28S5 (IntAct) [PMID 14681455, 25901680, 26684695, 30075139, 34081545, 36517592]; RNA5-8S5 (IntAct) [PMID 14681455, 25901680, 26684695, 30075139, 34081545, 36517592]; RNA5S17 (IntAct) [PMID 14681455, 25901680, 26684695, 30075139, 34081545, 36517592]; RPL10 (IntAct/CORUM) [PMID 12777385, 14681386, 14681455, 25901680, 26684695, 30075139 and 2 more]; RPL10A (IntAct/CORUM) [PMID 12777385, 14681386, 14681455, 25901680, 26684695, 30075139 and 2 more]; RPL10L (IntAct) [PMID 14681455, 25901680, 30075139]; RPL11 (IntAct/CORUM) [PMID 12777385, 14681386, 14681455, 25901680, 26684695, 30075139 and 2 more]; RPL12 (IntAct/CORUM) [PMID 12777385, 14681386, 14681455, 25901680, 26684695, 30075139 and 2 more]; RPL13 (IntAct/CORUM) [PMID 12777385, 14681386, 14681455, 25901680, 26684695, 30075139 and 2 more]; RPL14 (IntAct/CORUM) [PMID 12777385, 14681386, 14681455, 25901680, 26684695, 30075139 and 2 more]; RPL15 (IntAct/CORUM) [PMID 12777385, 14681386, 14681455, 25901680, 26684695, 30075139 and 2 more]; RPL17 (IntAct/CORUM) [PMID 12777385, 14681386, 14681455, 25901680, 26684695, 30075139 and 2 more]; RPL18 (IntAct/CORUM) [PMID 12777385, 14681386, 14681455, 25901680, 26684695, 30075139 and 2 more]; RPL18A (IntAct/CORUM) [PMID 12777385, 14681386, 14681455, 25901680, 26684695, 30075139 and 2 more]; RPL19 (IntAct/CORUM) [PMID 12777385, 14681386, 14681455, 25901680, 26684695, 30075139 and 2 more]; RPL21 (IntAct/CORUM) [PMID 12777385, 14681386, 14681455, 25901680, 26684695, 30075139 and 2 more]; RPL22 (CORUM) [PMID 12777385, 14681386].
RPL13A is in a complex with RPL23 (IntAct/CORUM) [PMID 12777385, 14681386, 14681455, 25901680, 26684695, 30075139 and 2 more]; RPL23A (IntAct/CORUM) [PMID 12777385, 14681386, 14681455, 25901680, 26684695, 30075139 and 2 more]; RPL24 (IntAct/CORUM) [PMID 12777385, 14681386, 14681455, 25901680, 26684695, 30075139 and 2 more]; RPL26 (CORUM) [PMID 12777385, 14681386]; RPL27 (IntAct/CORUM) [PMID 12777385, 14681386, 14681455, 25901680, 26684695, 30075139 and 2 more]; RPL27A (IntAct/CORUM) [PMID 12777385, 14681386, 14681455, 25901680, 26684695, 30075139 and 2 more]; RPL28 (IntAct/CORUM) [PMID 12777385, 14681386, 14681455, 25901680, 26684695, 30075139 and 2 more]; RPL29 (IntAct/CORUM) [PMID 12777385, 14681386, 14681455, 25901680, 26684695, 30075139 and 2 more]; RPL3 (IntAct/CORUM) [PMID 12777385, 14681386, 14681455, 25901680, 30075139]; RPL30 (IntAct/CORUM) [PMID 12777385, 14681386, 14681455, 25901680, 26684695, 30075139 and 2 more]; RPL31 (IntAct/CORUM) [PMID 12777385, 14681386, 14681455, 25901680, 26684695, 30075139 and 2 more]; RPL32 (IntAct/CORUM) [PMID 12777385, 14681386, 14681455, 25901680, 26684695, 30075139 and 2 more]; RPL34 (IntAct/CORUM) [PMID 14681386, 14681455, 25901680, 26684695, 30075139, 34081545 and 1 more]; RPL35 (IntAct/CORUM) [PMID 12777385, 14681386, 14681455, 25901680, 26684695, 30075139 and 2 more]; RPL35A (IntAct/CORUM) [PMID 12777385, 14681386, 14681455, 25901680, 26684695, 30075139 and 2 more]; RPL36 (IntAct/CORUM) [PMID 12777385, 14681386, 14681455, 25901680, 26684695, 30075139 and 2 more]; RPL36A (IntAct/CORUM) [PMID 12777385, 14681386, 14681455, 25901680, 26684695, 30075139 and 2 more]; RPL37 (IntAct/CORUM) [PMID 14681386, 14681455, 25901680, 26684695, 30075139, 34081545 and 1 more]; RPL37A (IntAct/CORUM) [PMID 12777385, 14681386, 14681455, 25901680, 26684695, 30075139 and 2 more]; RPL38 (IntAct/CORUM) [PMID 14681386, 14681455, 25901680, 26684695, 30075139, 34081545 and 1 more]; RPL39 (IntAct/CORUM) [PMID 12777385, 14681386, 14681455, 25901680, 26684695, 30075139 and 2 more]; RPL39L (IntAct) [PMID 14681455, 25901680, 30075139]; RPL3L (IntAct) [PMID 14681455, 25901680, 26684695, 30075139, 34081545, 36517592]; RPL4 (IntAct/CORUM) [PMID 12777385, 14681386, 14681455, 25901680, 26684695, 30075139 and 2 more]; RPL41 (IntAct/CORUM) [PMID 14681386, 14681455, 25901680, 26684695, 30075139, 34081545 and 1 more].
RPL13A is in a complex with RPL5 (IntAct/CORUM) [PMID 12777385, 14681386, 14681455, 25901680, 26684695, 30075139 and 2 more]; RPL6 (IntAct/CORUM) [PMID 12777385, 14681386, 14681455, 25901680, 26684695, 30075139 and 2 more]; RPL7 (IntAct/CORUM) [PMID 12777385, 14681386, 14681455, 25901680, 26684695, 30075139 and 2 more]; RPL7A (IntAct/CORUM) [PMID 12777385, 14681386, 14681455, 25901680, 26684695, 30075139 and 2 more]; RPL8 (IntAct/CORUM) [PMID 12777385, 14681386, 14681455, 25901680, 26684695, 30075139 and 2 more]; RPL9 (IntAct/CORUM) [PMID 12777385, 14681386, 14681455, 25901680, 26684695, 30075139 and 2 more]; RPL9P7 (IntAct/CORUM) [PMID 12777385, 14681386, 14681455, 25901680, 26684695, 30075139 and 2 more]; RPL9P8 (IntAct/CORUM) [PMID 12777385, 14681386, 14681455, 25901680, 26684695, 30075139 and 2 more]; RPLP0 (IntAct/CORUM) [PMID 12777385, 14681386, 14681455, 25901680, 26684695, 30075139 and 2 more]; RPLP1 (IntAct/CORUM) [PMID 12777385, 14681386, 14681455, 25901680, 26684695, 30075139 and 2 more]; RPLP2 (IntAct/CORUM) [PMID 12777385, 14681386, 14681455, 25901680, 26684695, 30075139 and 2 more]; RPS10 (CORUM) [PMID 14681386]; RPS11 (CORUM) [PMID 12777385, 14681386]; RPS12 (CORUM) [PMID 12777385, 14681386]; RPS13 (CORUM) [PMID 12777385, 14681386]; RPS14 (CORUM) [PMID 12777385, 14681386]; RPS15 (CORUM) [PMID 12777385, 14681386]; RPS15A (CORUM) [PMID 12777385, 14681386]; RPS16 (CORUM) [PMID 12777385, 14681386]; RPS17 (CORUM) [PMID 12777385, 14681386]; RPS18 (CORUM) [PMID 12777385, 14681386]; RPS19 (CORUM) [PMID 14681386]; RPS2 (CORUM) [PMID 12777385, 14681386]; RPS20 (CORUM) [PMID 14681386]; RPS21 (CORUM) [PMID 14681386].
RPL13A is in a complex with RPS23 (CORUM) [PMID 12777385, 14681386]; RPS24 (CORUM) [PMID 12777385, 14681386]; RPS25 (CORUM) [PMID 14681386]; RPS26 (CORUM) [PMID 14681386]; RPS27 (CORUM) [PMID 14681386]; RPS27A (CORUM) [PMID 14681386]; RPS28 (CORUM) [PMID 14681386]; RPS29 (CORUM) [PMID 12777385, 14681386]; RPS3 (CORUM) [PMID 14681386]; RPS3A (CORUM) [PMID 12777385, 14681386]; RPS4X (CORUM) [PMID 14681386]; RPS4Y1 (CORUM) [PMID 14681386]; RPS5 (CORUM) [PMID 14681386]; RPS6 (CORUM) [PMID 12777385, 14681386]; RPS7 (CORUM) [PMID 12777385, 14681386]; RPS8 (CORUM) [PMID 12777385, 14681386]; RPS9 (CORUM) [PMID 12777385, 14681386]; RPSA (CORUM) [PMID 14681386]; RSL1D1 (CORUM) [PMID 12777385]; SCYL2 (CORUM) [PMID 12777385]; SLC25A5 (CORUM) [PMID 12777385]; SNU13 (CORUM) [PMID 12777385]; SRP14 (CORUM) [PMID 12777385]; SRPK1 (CORUM) [PMID 12777385]; SYNCRIP (IntAct/CORUM) [PMID 14681455, 15479637, 22386318, 29152905].
RPL13A is in a complex with TCOF1 (CORUM) [PMID 12777385]; TOP1 (CORUM) [PMID 12777385]; TUBA1A (CORUM) [PMID 12777385]; TUBB1 (CORUM) [PMID 12777385]; TUFM (CORUM) [PMID 12777385]; U2AF1 (CORUM) [PMID 12777385]; U2AF2 (CORUM) [PMID 12777385]; UBA52 (IntAct/CORUM) [PMID 14681386, 14681455, 25901680, 26684695, 30075139, 34081545 and 1 more]; YBX1 (CORUM) [PMID 12777385].